Organism: Homo sapiens
Source: DoRothEA, low-confidence levels D and E
Confidence scale: A (highest, curated) to E (lowest, predicted from motifs or co-expression)

Confidence E, positive mode of regulation (363):
ABCA10, ABCA13, ABRAXAS1, ACACA, ADAM17, ADAP1, ADPRHL1, AFAP1L1, AGA, AHCYL1, ALDH1L2, ANKHD1, ANKRD6, AP1AR, AP2B1, APBB1, APBB3, ARHGAP17, ARHGAP39, ARHGEF1, ATF7IP, ATP2A2, ATP2B4, ATP6V1B1, AUTS2,
BAAT, BEND5, BICDL1, BMP5, BRWD3, BTAF1, C10orf55, C19orf12, C1R, C6, CACHD1, CACNA1F, CALHM6, CATSPERD, CCAR2, CCDC171, CCDC182, CCDC7, CCNB1, CCNH, CD36, CDCA7, CDH12, CDON, CDYL,
CFAP91, CHRDL2, CIDEC, CLASP1, CLASP2, CLCC1, CLEC2B, CNIH1, CNN3, CNPY2, COBLL1, COMMD2, CORIN, COX6A1, CPED1, CPNE9, CPS1, CRAMP1, CSAG3, CTNNA1, CTU1, CUL1, CWC25, CYB561, CYP3A4,
DARS1, DAZ2, DAZ4, DCAF8, DCDC1, DDX39A, DDX60, DENND2D, DENND5A, DHX57, DIP2A, DLAT, DMD, DMRTC1, DMRTC1B, DNAH3, DRD3, DST, DTD2, DTNA, EDN1, EIF3E, ELOVL4, EMID1, EPHB1,
ERBB3, ERMN, ERP27, ESPNL, EXOC3, FAM24A, FANCF, FBLN5, FBN1, FBXO15, FCGR3A, FCGR3B, FHAD1, FLRT1, FRMPD2, FTO, FYN, GARRE1, GAS2, GJA10, GP5, GPATCH3, GPHB5, GPR146, GPR32,
GRAMD2A, GRIP2, GRM6, GRTP1, GSS, GUCY1B1, GYG1, HEATR3, HEATR5A, HEATR5B, HEPH, HMGN3, HNRNPK, HPS4, HTR3C, IARS2, IDO2, IFFO1, IFNA10, IFNA17, IFNA4, IFNA7, IL1A, IL5RA, IMMT,
INO80, INO80B, INTS6L, JCAD, KCNAB1, KCNIP4, KCNJ1, KCNMB2, KIAA0408, KIAA1191, KIF20B, KLHL1, KLHL9, LAMB1, LEAP2, LMX1A, LONP1, LONRF2, LPIN2, LPP, LSMEM2, LY6G6C, LYPLA2, MAGEA2, MAGEA3,
MAGEA6, MAGEB4, MAP3K4, MAP4K4, MATCAP2, MATN4, MBD5, MCMDC2, MDK, METAP1, MFSD2B, MINPP1, MMP7, MMP8, MMS19, MOS, MOSPD1, MPDZ, MRAS, MS4A5, MTHFD2L, MUC15, MUC22, MYLK, MYO3B,
MYO6, MYT1, NBEA, NBPF11, NBPF12, NELL1, NET1, NFYC, NONO, NPAT, NRG4, NUDCD3, NUDT18, NUP205, NUP93, NXF2, NXF2B, OR13C3, OR2C3, OR2T27, OR5H6, OR9G9, ORC4, P2RY6, PAGE2,
PAK3, PCLO, PCYT1B, PDE3A, PEDS1, PEDS1-UBE2V1, PEX19, PHACTR3, PICK1, PIDD1, PIP, PIP5K1C, PLCE1, PLEKHS1, PLSCR2, PLXDC2, PLXNC1, PNRC1, PPID, PPP1R15B, PRAME, PRAMEF12, PRB3, PRMT7, PSRC1,
RAB23, RAB27A, RAG1, RANBP3, RAPGEF1, RASAL3, RASEF, RASGRF1, RBPJL, RCAN1, RCAN2, RCAN3, RCVRN, RERG, RFX4, RHAG, RHOA, RIC8B, RIMS1, RMDN3, RNF149, RNF151, RNF182, RNF186, RNF213,
RPAP1, RPL36A, RPL5, RRAGC, RRH, RRS1, RUFY2, SAMD13, SAXO1, SCLT1, SEC63, SEMG1, SEMG2, SEPTIN9, SIPA1L1, SLC10A5, SLC16A10, SLC17A4, SLC26A10P, SLC39A8, SLC44A3, SLC9B2, SMC6, SMTNL1, SORBS1,
SORL1, SOSTDC1, SOX5, SPATA7, SRSF8, SSH1, SSUH2, STARD9, STEAP2, SULT1C3, SULT6B1, TADA1, TAS2R8, TCAF2, TCF4, TENM3, TEX46, THSD7B, TLCD4, TM4SF4, TMED8, TMEM210, TMEM232, TMEM9, TMTC1,
TNFRSF11B, TPK1, TPM1, TRIM27, TRIM49D2, TRIM51, TRIP11, TTI2, TXNDC2, UBASH3B, UBD, UGT2B15, UGT2B17, UNC5B, USP54, VGLL4, VHLL, VNN2, VPS53, WRN, WWC2, XPR1, ZAR1L, ZBTB44, ZC3H12C,
ZFR, ZHX3, ZNF248, ZNF33B, ZNF516, ZNF560, ZNF574, ZNF611, ZNF711, ZNF717, ZNF816, ZNF816-ZNF321P, ZNF85

Transcription factor: SOX1 (SRY-box transcription factor 1)
